Organism: Mus musculus
Source: miEAA, miRPathDB GO Molecular function mature

microRNAs (5):
- mmu-miR-135b-5p
- mmu-miR-135a-5p
- mmu-miR-369-5p
- mmu-miR-2861
- mmu-miR-713

microRNA set: sequence-specific double-stranded DNA binding
